Stargardt disease
Xenopus tropicalis, Alliance of Genome Resources disease annotations

An age related macular degeneration that is characterized by progressive vision loss usually to the point of legal blindness.

Identifier: DOID:0050817
Synonyms: juvenile macular degeneration; Stargardt's disease; Stargardt macular degeneration; STGD
Parent terms: is a age related macular degeneration
Child terms with annotated genes: Stargardt disease 3 (1); Stargardt disease 4 (1); Stargardt disease 5 (1); Stargardt disease 1 (1)
Evidence codes: IEA electronic annotation

Associated genes (2):
- abca4 (ATP binding cassette subfamily A member 4): implicated via orthology, IEA based on Abca4 (Mmu)
- elovl4 (ELOVL fatty acid elongase 4): implicated via orthology, IEA based on ELOVL4 (Hsa), Elovl4 (Mmu)

Further genes annotated to more specific terms (2):
prom1, rdh8
